Disease: migraine with aura
Species: Danio rerio
Database: Alliance of Genome Resources disease annotations
Description: A migraine characterized by migraine headache which is preceded or accompanied by a transient focal neurological phenomenon.
Identifier: DOID:10024
Synonyms: acute onset aura migraine; basilar artery migraine; basilar migraine; basilar migraines; basilar type migraine; Classical Migraine
Parent terms: is a migraine
Child terms with annotated genes: familial hemiplegic migraine (16)
Evidence codes: IEA electronic annotation

Associated genes (7):
- atp1a2a (ATPase Na+/K+ transporting subunit alpha 2a): implicated via orthology, IEA based on ATP1A2 (Hsa)
- cacna1aa (calcium voltage-gated channel subunit alpha1 Aa): implicated via orthology, IEA based on CACNA1A (Hsa)
- cacna1ab (calcium voltage-gated channel subunit alpha1 Ab): implicated via orthology, IEA based on CACNA1A (Hsa)
- dbh (dopamine beta-hydroxylase (dopamine beta-monooxygenase)): implicated via orthology, IEA based on DBH (Hsa)
- drd2a (dopamine receptor D2a): implicated via orthology, IEA based on DRD2 (Hsa)
- drd2b (dopamine receptor D2b): implicated via orthology, IEA based on DRD2 (Hsa)
- mthfr (methylenetetrahydrofolate reductase (NAD(P)H)): implicated via orthology, IEA based on MTHFR (Hsa)

Further genes annotated to more specific terms (13):
- scn1lab (sodium channel, voltage-gated, type I like, alpha b)
- atp1a3a (ATPase Na+/K+ transporting subunit alpha 3a)
- cacna1ba (calcium voltage-gated channel subunit alpha1 Ba)
- cacna1eb (calcium voltage-gated channel subunit alpha1 Eb)
- atp1a3b (ATPase Na+/K+ transporting subunit alpha 3b)
- atp1a1a.5 (ATPase Na+/K+ transporting subunit alpha 1a, tandem duplicate 5)
- atp1a1a.2 (ATPase Na+/K+ transporting subunit alpha 1a, tandem duplicate 2)
- scn1laa (sodium channel, voltage-gated, type I-like, alpha)
- atp1a1b (ATPase Na+/K+ transporting subunit alpha 1b)
- atp1a1a.4 (ATPase Na+/K+ transporting subunit alpha 1a, tandem duplicate 4)
- cacna1bb (calcium voltage-gated channel subunit alpha1 Bb)
- atp1a1a.1 (ATPase Na+/K+ transporting subunit alpha 1a, tandem duplicate 1)
- atp1a1a.3 (ATPase Na+/K+ transporting subunit alpha 1a, tandem duplicate 3)
